Organism: Mus musculus
Source: Mouse Genome Informatics, Mammalian Phenotype annotations of single-gene genotypes

Genes whose perturbation gives this phenotype (29):
- Adcy1 (adenylate cyclase 1): Adcy1<tm1Drs>/Adcy1<tm1Drs> PMID:12441059
- Drgx (dorsal root ganglia homeobox): Drgx<tm1And>/Drgx<tm1And> PMID:11498051
- Prokr1 (prokineticin receptor 1): Prokr1<tm1Lex>/Prokr1<tm1Lex> PMID:16793879
- Trpv4 (transient receptor potential cation channel, subfamily V, member 4): Trpv4<tm1Msz>/Trpv4<tm1Msz> PMID:12692122
- Trim23 (tripartite motif-containing 23): Trim23<em1Phua>/Trim23<em1Phua> PMID:33957127
- Nmur2 (neuromedin U receptor 2): Nmur2<tm1Rtor>/Nmur2<tm1Rtor> PMID:17379411
- Pomk (protein-O-mannose kinase): Pomk<Gt(OST243203)Lex>/Pomk<Gt(OST243203)Lex> PMID:21746835
- Htr3a (5-hydroxytryptamine (serotonin) receptor 3A): Htr3a<tm1Jul>/Htr3a<tm1Jul> PMID:11826129
- Hdc (histidine decarboxylase): Hdc<tm1Nagy>/Hdc<tm1Nagy> PMID:16212954
- Bambi (BMP and activin membrane-bound inhibitor): Bambi<tm1Mahu>/Bambi<tm1Mahu> PMID:20107078
- Tacr1 (tachykinin receptor 1): Tacr1<tm1Rhn>/Tacr1<tm1Rhn> PMID:10718319
- Tafa4 (TAFA chemokine like family member 4): Tafa4<tm1.1Azmo>/Tafa4<tm1.1Azmo> PMID:24139797
- Faah (fatty acid amide hydrolase): Faah<tm1Crv>/Faah<tm1Crv> PMID:11470906
- Kcnip3 (Kv channel interacting protein 3, calsenilin): Kcnip3<tm1Pngr>/Kcnip3<tm1Pngr> PMID:11792319
- Pirt (phosphoinositide-interacting regulator of transient receptor potential channels): Pirt<tm1Xzd>/Pirt<tm1Xzd> PMID:18455988
- Grik1 (glutamate receptor, ionotropic, kainate 1): Grik1<tm1Sfh>/Grik1<tm1Sfh> PMID:15673679
- Ngf (nerve growth factor): Ngf<tm1(NGF*)Cat>/Ngf<+> PMID:31685654
- Trpa1 (transient receptor potential cation channel, subfamily A, member 1): Trpa1<tm1Jul>/Trpa1<+> PMID:16564016
- Trpv1 (transient receptor potential cation channel, subfamily V, member 1): Trpv1<tm1Jul>/Trpv1<tm1Jul> PMID:10764638
- Ptgs2 (prostaglandin-endoperoxide synthase 2): Ptgs2<tm1Unc>/Ptgs2<+> PMID:10954756
- Scn9a (sodium channel, voltage-gated, type IX, alpha): Scn9a<tm1Dgen>/Scn9a<tm1Dgen> PMID:25188265
- Ptger1 (prostaglandin E receptor 1 (subtype EP1)): Ptger1<tm1Jdm>/Ptger1<tm1Jdm> PMID:11160156
- Trpm3 (transient receptor potential cation channel, subfamily M, member 3): Trpm3<tm1Lex>/Trpm3<tm1Lex> PMID:21555074
- Calca (calcitonin/calcitonin-related polypeptide, alpha): Calca<tm1Jpc>/Calca<tm1Jpc> PMID:11276224
- Cacna1b (calcium channel, voltage-dependent, N type, alpha 1B subunit): Cacna1b<tm1Ttan>/Cacna1b<tm1Ttan> PMID:11350923; Cacna1b<tm1Ksw>/Cacna1b<tm1Ksw> PMID:11496122; Cacna1b<tm1Hssh>/Cacna1b<tm1Hssh> PMID:11520183
- Abcc4 (ATP-binding cassette, sub-family C member 4): Abcc4<Gt(RRC212)Byg>/Abcc4<Gt(RRC212)Byg> PMID:17959714
- Cnr1 (cannabinoid receptor 1): Cnr1<tm1Zim>/Cnr1<tm1Zim> PMID:10318961
- Ptgir (prostaglandin I receptor (IP)): Ptgir<tm1Sna>/Ptgir<tm1Sna> PMID:9262402
- Adcy8 (adenylate cyclase 8): Adcy8<tm1Ljm>/Adcy8<tm1Ljm> PMID:12441059

Phenotype: increased chemical nociceptive threshold
a greater than average concentration at which chemically induced pain sensation is first detectable
Identifier: MP:0008531
Synonyms: chemical hypoalgesia
Parent terms: is a abnormal chemical nociception; is a hypoalgesia
